Gene list: HLA-DOA
Species: Homo sapiens
Database: Harmonizome dataset Pathway Commons Protein-Protein Interactions
Description: major histocompatibility complex, class II, DO alpha. HLA-DOA belongs to the HLA class II alpha chain paralogues. HLA-DOA forms a heterodimer with HLA-DOB. The heterodimer, HLA-DO, is found in lysosomes in B cells and regulates HLA-DM-mediated peptide loading on MHC class II molecules. In comparison with classical HLA class II molecules, this gene exhibits very little sequence variation, especially at the protein level. [provided by RefSeq, Jul 2008] (NCBI Entrez Gene Database, 3111)
Link: http://www.ncbi.nlm.nih.gov/gene/3111
Set type: interacting protein
Association: protein-protein associations from low-throughput or high-throughput protein-protein interaction data
Measurement: association by data aggregation

Genes (5):
HLA-DMA, HLA-DMB, HLA-DOB, TAF1, UBC
